Transcription factor: EEA1 (early endosome antigen 1)
Species: Homo sapiens
Database: ChEA3 tissue library, circulatory
Content: genes co-expressed with the factor in samples of this tissue

Co-expressed genes (300):
THOC2, CEP290, CUL5, POLK, CFAP97, KRR1, DPP8, RBM41, XIAP, DCUN1D1, RBM27, PRPF39, RBM26, PPP1R12A, TRIP11, ATRX, GOLGB1, ZHX1, MBNL2, CDC40, BBX, CSNK1G3, RAB11FIP2, CCDC186, CNTLN,
SMAD5, NEK1, METTL14, ANKRD26, RAD50, KTN1, OSBPL8, RPS6KB1, SMC5, SOCS4, RSF1, ROCK2, ERCC4, RUFY2, PPP4R2, BDP1, APPL1, UEVLD, CEP57L1, NEMF, SMC6, LCA5, BCLAF1, MIA3, MANEA,
SENP6, BROX, BOD1L1, ZNF234, ZFC3H1, CD2AP, TRIM33, TPR, IFT80, OTUD6B, PYGO1, CREB1, PGGT1B, PPP4R3B, DNAJB14, TMF1, ERBIN, UBE3A, MIER3, GOLGA4, LRRC58, UFL1, U2SURP, RASA2, GABPA,
STXBP4, CHM, DCAF17, MAN1A2, ZNF644, ZNF829, AKAP9, SLK, CEP63, THAP5, ESCO1, GTPBP10, UBXN2A, AGGF1, C2orf69, TNRC6A, LIN7C, SNRNP48, ZNF354C, MTX3, NBN, SIKE1, CPSF2, NCOA3, DCUN1D4,
FAM76B, LIG4, ABRAXAS1, LIN54, REST, GIGYF2, CEP162, SRGAP2C, PIBF1, USP47, ANKRD13C, SRFBP1, TSLIG2, GOLIM4, FBXW7, CASP8AP2, PAPOLG, CEP295, POLI, TTC14, PIK3C3, SREK1, USP16, MATR3, ZNF148,
KIF3A, ZNF605, SOS2, EFR3A, FAM204A, EPS15, IRAK1BP1, STRN3, TMEM184C, SECISBP2L, RB1CC1, ROCK1, GCFC2, NIN, ARID4A, ZNF770, CHIC1, DAAM1, DIS3, FMR1, LYSMD3, TENT4B, RASSF8, OXR1, XRN1,
STAM2, ERGIC2, GPALPP1, MIA2, TMX3, ACAP2, ZNF813, ZNF626, RBAK, PALS2, ZC3H11A, CLPX, DBT, RSRC1, ATP11C, PHF3, LATS1, REEP3, DCAF16, CEP152, G2E3, DNAL1, PYROXD1, METTL15, CCDC14,
HSPA4L, CTDSPL2, TCERG1, KRABD5, RO60, RIF1, METTL8, TLK1, PDS5B, ZRANB2, CHD1, FER, SPATA13, TRIM38, ATF2, PKN2, ZNF654, SYNJ2BP, NAA15, EVI5, SPOPL, PIK3CA, PRKD3, SDCCAG8, ARIH1,
ABCD3, RBM25, ASXL2, SLC35A3, STEAP2, SBNO1, ZFX, CAB39, ZBTB11, BRWD3, DICER1, GK5, MED13, TTC39B, TAB3, RABEP1, CCDC88A, MORC3, ZNF252P, ZNF568, MLH3, LYRM7, RPGRIP1L, CEP350, APC,
GTF2A1, HELZ, SOS1, PHF20L1, FNIP1, ARHGAP12, PEX13, UPF2, TMEM106B, MPHOSPH8, SP3, TM9SF3, ZNF841, GOLM2, VPS54, BRD10, SLC4A7, VCPIP1, MAP4K5, CEP120, PCM1, ARID5B, CILK1, KIF5B, MTRNR2L12,
TMED5, RGPD6, ZNF761, DHX36, ZNG1A, TSNAX, TUT7, UTP23, CARF, MIER1, UFM1, ZBED5, ADAM10, IL6ST, ZNF765, CEP44, LTN1, SRGAP2B, USF3, DNAI4, DEK, CAMSAP2, YIPF6, HOOK3, MINDY2,
RUFY3, ZDHHC17, RAB8B, RC3H1, GNPDA2, ZNF566, NKAPD1, SPPL2A, BTAF1, OPA1, TASOR, ZZZ3, MDM2, TMEM67, THUMPD1, MOB1B, TRNT1, BNIP2, THAP6, CLOCK, TAOK1, ZKSCAN8, SAMD8, STX17, NAPG
